positive regulation of Arp2/3 complex-mediated actin nucleation
Sus scrofa, Gene Ontology annotations

Any process that activates or increases the frequency, rate or extent of Arp2/3 complex-mediated actin nucleation.

Identifier: GO:2000601
Synonyms: positive regulation of actin filament branch nucleation; positive regulation of branched actin filament nucleation
Parent terms: is a regulation of Arp2/3 complex-mediated actin nucleation; is a positive regulation of actin nucleation
Regulates: positively regulates Arp2/3 complex-mediated actin nucleation
Aspect: biological process
Evidence codes: IBA biological aspect of ancestor; IEA electronic annotation

Genes annotated directly: involved in, IEA (4):
NCKAP1, CYFIP1, FCHSD2, BRK1

Genes annotated directly: involved in, IBA (4):
LOC110256054 WASF1 WASF2 WASF3
